negative regulation of programmed cell death
Xenopus tropicalis, Gene Ontology annotations

Any process that stops, prevents, or reduces the frequency, rate or extent of programmed cell death, cell death resulting from activation of endogenous cellular processes.

Identifier: GO:0043069
Synonyms: down regulation of programmed cell death; down-regulation of programmed cell death; downregulation of programmed cell death
Parent terms: is a regulation of programmed cell death; is a negative regulation of cellular process
Regulates: negatively regulates programmed cell death
Child terms with annotated genes: negative regulation of apoptotic process (125); negative regulation of programmed necrotic cell death (2); negative regulation of ferroptosis (1)
Aspect: biological process
Evidence codes: IBA biological aspect of ancestor; IEA electronic annotation

Genes annotated directly (3):
- atg5 (autophagy related 5): acts upstream of or within, IEA
- dnaja3 (DnaJ heat shock protein family (Hsp40) member A3): acts upstream of or within, IEA
- tm7sf3 (transmembrane 7 superfamily member 3): involved in, IBA

Further genes annotated to more specific terms (127):
birc6, wt1, LOC116406955, hax1, nme5, birc5l, egfr, ptrh2, wfs1, mdm2, tfap2b, xiap, naip.3, ppip5k1, LOC100492519, eya4, gclc, slc35f6, faim2, birc7, kif14, naip.2, mdm4, hspb1, tmbim1,
cops5, pdpk1, ntf4, ptk2b, ndnf, grina, aifm2, arhgap10, LOC100492768, cryaa, pim3, uri1, ptma, cln3, cryab, igf1, sh3rf1, herpud1, gas6, sh3rf3, vstm2l, axl, birc5, retreg1, lamtor5,
rffl, ngf, kif14l, mcl1, cntf, chd8, tmbim6, erbb2, pim1, mien1, fas, bax, naa35, hyou1, agap2, lgals3, naip, api5, aurkb, clcf1, bok, bcl2l12, ier3, ddias, tp63,
adprs, eya2, ube2z, LOC101733194, hgf, xbp1, faim, tent5b, dstyk, tfap2a, triap1, eya3, hes4, tsc22d3, capn3, bcl2, mtdh, hspb6, LOC100485206, mpv17l, bak1, ankib1, arel1, sphk1, hypk,
eya1, LOC100490339, glo1, fkbp8, crlf1, birc2, foxo1, erbb3, foxb1, src, hspb2, bdnf, casp3, dffa, mapk7, bcl2l1, phip, LOC100496148, tsc22d1, syvn1, ciapin1, bcl2l2, tnfrsf10b, angpt1, sh3rf2,
erbb4, rnf34
